# cellular response to biotic stimulus

Organism: Candida albicans SC5314
Source: Gene Ontology annotations
Aspect: biological process
Evidence codes: IMP mutant phenotype

Any process that results in a change in state or activity of a cell (in terms of movement, secretion, enzyme production, gene expression, etc.) as a result of a biotic stimulus, a stimulus caused or produced by a living organism.

Genes annotated directly (241):
- ADR1: acts upstream of or within, IMP PMID:12773383
- AFT2: acts upstream of or within, IMP PMID:20595261
- AHR1: acts upstream of or within, IMP PMID:22073120
- APM1: acts upstream of or within, IMP PMID:12773383
- ARC40: acts upstream of or within, IMP PMID:12773383
- ARP2: acts upstream of or within, IMP PMID:20141603
- ASC1: acts upstream of or within, IMP PMID:20929924; IMP PMID:21221944
- ASH1: acts upstream of or within, IMP PMID:12446785
- BCY1: acts upstream of or within, IMP PMID:14523129
- BMH1: acts upstream of or within, IMP PMID:11754483
- BNA4: acts upstream of or within, IMP PMID:12773383
- BNI1: acts upstream of or within, IMP PMID:16215178; IMP PMID:15914538
- BNI4: acts upstream of or within, IMP PMID:12773383
- BRE1: acts upstream of or within, IMP PMID:12773383
- BRG1: acts upstream of or within, IMP PMID:12773383
- BUD20: acts upstream of or within, IMP PMID:12773383
- CAALFM_C103870CA: acts upstream of or within, IMP PMID:12773383
- CAALFM_C110710CA: acts upstream of or within, IMP PMID:12773383
- CAALFM_C110880WA: acts upstream of or within, IMP PMID:12773383
- CAALFM_C111120CA: acts upstream of or within, IMP PMID:12773383
- CAALFM_C302290WA: acts upstream of or within, IMP PMID:12773383
- CAALFM_C307670WA: acts upstream of or within, IMP PMID:12773383
- CAALFM_C503480CA: acts upstream of or within, IMP PMID:22438810
- CAALFM_C505510CA: acts upstream of or within, IMP PMID:12773383
- CAALFM_C602980CA: acts upstream of or within, IMP PMID:12773383
- CAALFM_CR07570WA: acts upstream of or within, IMP PMID:12773383
- CAALFM_CR08430WA: acts upstream of or within, IMP PMID:12773383
- CAS4: acts upstream of or within, IMP PMID:18843050
- CBK1: acts upstream of or within, IMP PMID:18843050; IMP PMID:12773383
- CCN1: acts upstream of or within, IMP PMID:10330142
- CCR4 (CCR4-NOT core exoribonuclease subunit): acts upstream of or within, IMP PMID:21299651; IMP PMID:12773383
- CCT8: acts upstream of or within, IMP PMID:9846730
- CDC19: acts upstream of or within, IMP PMID:12773383
- CDC24: acts upstream of or within, IMP PMID:12582118; IMP PMID:15755921
- CDC39 (CCR4-NOT core subunit): acts upstream of or within, IMP PMID:20141603; IMP PMID:12773383
- CDC42: acts upstream of or within, IMP PMID:12366849; IMP PMID:12582118; IMP PMID:15755921
- CDC5: acts upstream of or within, IMP PMID:12773383
- CDS1: acts upstream of or within, IMP PMID:12773383
- CEK1: acts upstream of or within, IMP PMID:9596738
- CEK2: acts upstream of or within, IMP PMID:12773383
- CHK1: acts upstream of or within, IMP PMID:10572127
- CHO1: acts upstream of or within, IMP PMID:12773383
- CLA4: acts upstream of or within, IMP PMID:9259554
- CMP1: acts upstream of or within, IMP PMID:12753189
- CPH1: acts upstream of or within, IMP PMID:9298905
- CPP1: acts upstream of or within, IMP PMID:9398674
- CRZ1: acts upstream of or within, IMP PMID:16468987
- CSC25: acts upstream of or within, IMP PMID:11004171; IMP PMID:12773383
- CSH3: acts upstream of or within, IMP PMID:14756779
- CSI2: acts upstream of or within, IMP PMID:12773383
- CSR1: acts upstream of or within, IMP PMID:12773383
- CTA4: acts upstream of or within, IMP PMID:22073120
- CTN3 (carnitine O-acetyltransferase): acts upstream of or within, IMP PMID:15219562
- CWT1: acts upstream of or within, IMP PMID:19908200
- CYR1: acts upstream of or within, IMP PMID:16856944; IMP PMID:19943905
- CZF1: acts upstream of or within, IMP PMID:12773383
- DAC1: acts upstream of or within, IMP PMID:11705974
- DCK1: acts upstream of or within, IMP PMID:12773383
- DCK2: acts upstream of or within, IMP PMID:12773383
- DDR48: acts upstream of or within, IMP PMID:18509269
- DFG5: acts upstream of or within, IMP PMID:12912894
- DIP2: acts upstream of or within, IMP PMID:12773383
- DYN1 (dynein heavy chain): acts upstream of or within, IMP PMID:15590831
- ECM25: acts upstream of or within, IMP PMID:18368314
- ECM29: acts upstream of or within, IMP PMID:12773383
- ECM33: acts upstream of or within, IMP PMID:15470113
- ECM4: acts upstream of or within, IMP PMID:12773383
- EFG1 (KilA-N domain-containing central transcriptional regulator EFG1): acts upstream of or within, IMP PMID:9298905; IMP PMID:15218092
- ENO1: acts upstream of or within, IMP PMID:16453178
- ENP1: acts upstream of or within, IMP PMID:12773383
- ERG1: acts upstream of or within, IMP PMID:16246085
- ERG13: acts upstream of or within, IMP PMID:12773383
- ERG3: acts upstream of or within, IMP PMID:16127034; IMP PMID:16436713
- ERG5: acts upstream of or within, IMP PMID:12773383
- ESC4: acts upstream of or within, IMP PMID:12773383
- ESS1: acts upstream of or within, IMP PMID:11805043
- FAB1: acts upstream of or within, IMP PMID:12117957; IMP PMID:19040629
- FCR1: acts upstream of or within, IMP PMID:12773383
- FCY2: acts upstream of or within, IMP PMID:12773383
- FGR10: acts upstream of or within, IMP PMID:12773383
- FGR12: acts upstream of or within, IMP PMID:12773383
- FGR13: acts upstream of or within, IMP PMID:12773383
- FGR14: acts upstream of or within, IMP PMID:12773383
- FGR15: acts upstream of or within, IMP PMID:12773383
- FGR16 (U4/U6-U5 snRNP complex subunit): acts upstream of or within, IMP PMID:12773383
- FGR17: acts upstream of or within, IMP PMID:12773383
- FGR18: acts upstream of or within, IMP PMID:12773383
- FGR2: acts upstream of or within, IMP PMID:12773383
- FGR22: acts upstream of or within, IMP PMID:12773383
- FGR23: acts upstream of or within, IMP PMID:12773383
- FGR24: acts upstream of or within, IMP PMID:12773383
- FGR27: acts upstream of or within, IMP PMID:12773383
- FGR28: acts upstream of or within, IMP PMID:12773383
- FGR29: acts upstream of or within, IMP PMID:12773383
- FGR3: acts upstream of or within, IMP PMID:12773383
- FGR32: acts upstream of or within, IMP PMID:12773383
- FGR34 (Fgr34p): acts upstream of or within, IMP PMID:12773383
- FGR37 (Fgr37p): acts upstream of or within, IMP PMID:12773383
- FGR38: acts upstream of or within, IMP PMID:12773383
- FGR39 (Fgr39p): acts upstream of or within, IMP PMID:12773383
- FGR41: acts upstream of or within, IMP PMID:12773383
- FGR46: acts upstream of or within, IMP PMID:12773383
- FGR47: acts upstream of or within, IMP PMID:12773383
- FGR50 (Fgr50p): acts upstream of or within, IMP PMID:12773383
- FGR51: acts upstream of or within, IMP PMID:12773383
- FGR6-10: acts upstream of or within, IMP PMID:12773383
- FGR6-3: acts upstream of or within, IMP PMID:12773383
- FGR6-4: acts upstream of or within, IMP PMID:12773383
- FLO8: acts upstream of or within, IMP PMID:16267276; IMP PMID:19734367; IMP PMID:20223293
- FLU1: acts upstream of or within, IMP PMID:23380720
- GCN4: acts upstream of or within, IMP PMID:12374745
- GIR2: acts upstream of or within, IMP PMID:12773383
- GOA1: acts upstream of or within, IMP PMID:19717740
- GPA2 (guanine nucleotide-binding protein subunit alpha): acts upstream of or within, IMP PMID:15673611
- GPI7: acts upstream of or within, IMP PMID:11994163
- GPR1: acts upstream of or within, IMP PMID:15673611
- GUP1 (O-acyltransferase): acts upstream of or within, IMP PMID:20843317
- HDA1: acts upstream of or within, IMP PMID:20730094
- HEX3: acts upstream of or within, IMP PMID:12773383
- HGC1: acts upstream of or within, IMP PMID:15071502
- HGT12: acts upstream of or within, IMP PMID:16084700
- HOG1: acts upstream of or within, IMP PMID:10322006
- HYM1: acts upstream of or within, IMP PMID:18843050
- IAH1: acts upstream of or within, IMP PMID:12773383
- IMH3: acts upstream of or within, IMP PMID:20571955
- IPT1: acts upstream of or within, IMP PMID:16246085
- IRS4 (Irs4p): acts upstream of or within, IMP PMID:16151204
- KAR3: acts upstream of or within, IMP PMID:18586948
- KEX2: acts upstream of or within, IMP PMID:9360967
- KIC1: acts upstream of or within, IMP PMID:18843050
- KIP4: acts upstream of or within, IMP PMID:12773383
- KRE5: acts upstream of or within, IMP PMID:15590817
- LIP5: acts upstream of or within, IMP PMID:12773383
- LPD1: acts upstream of or within, IMP PMID:20601046
- MAL2: acts upstream of or within, IMP PMID:12773383
- MHP1: acts upstream of or within, IMP PMID:12773383
- MKC1: acts upstream of or within, IMP PMID:9493378
- MLT1: acts upstream of or within, IMP PMID:12773383
- MNN2: acts upstream of or within, IMP PMID:16467465; IMP PMID:12773383
- MNN9: acts upstream of or within, IMP PMID:10601199
- MNS1 (mannosyl-oligosaccharide 1,2-alpha-mannosidase): acts upstream of or within, IMP PMID:19154328
- MOB2: acts upstream of or within, IMP PMID:18843050; IMP PMID:21593210
- MRP2: acts upstream of or within, IMP PMID:12773383
- MTS1 (Mts1p): acts upstream of or within, IMP PMID:20543849
- MYO5: acts upstream of or within, IMP PMID:12455956; IMP PMID:15470256
- NAG1: acts upstream of or within, IMP PMID:11298769
- NBN1: acts upstream of or within, IMP PMID:18685084
- NDT80: acts upstream of or within, IMP PMID:20097739
- NIK1: acts upstream of or within, IMP PMID:10572127; IMP PMID:9618540
- NOC2 (mRNA-binding ribosome synthesis protein): acts upstream of or within, IMP PMID:12773383
- NOT4: acts upstream of or within, IMP PMID:14702416
- NOT5: acts upstream of or within, IMP PMID:12787355
- NRG1: acts upstream of or within, IMP PMID:16087738
- NRG2: acts upstream of or within, IMP PMID:12773383
- PDE2: acts upstream of or within, IMP PMID:14523128; IMP PMID:12773383
- PEP7: acts upstream of or within, IMP PMID:17005990
- PEP8: acts upstream of or within, IMP PMID:12773383
- PHHB: acts upstream of or within, IMP PMID:12773383
- PIN4: acts upstream of or within, IMP PMID:12773383
- POB3: acts upstream of or within, IMP PMID:12773383
- POP2 (CCR4-NOT core DEDD family RNase subunit): acts upstream of or within, IMP PMID:21299651
- PPR1: acts upstream of or within, IMP PMID:22073120
- PSD1: acts upstream of or within, IMP PMID:20132453
- PTC1: acts upstream of or within, IMP PMID:18708562
- PTC8: acts upstream of or within, IMP PMID:19049858
- RAS1: acts upstream of or within, IMP PMID:10515923; IMP PMID:11722734
- RAS2: acts upstream of or within, IMP PMID:12773383
- RAV2: acts upstream of or within, IMP PMID:12773383
- RCK2: acts upstream of or within, IMP PMID:20402792
- RDI1 (Rdi1p): acts upstream of or within, IMP PMID:12773383
- RFG1: acts upstream of or within, IMP PMID:12773383
- RGD1: acts upstream of or within, IMP PMID:20637818
- RIM101: acts upstream of or within, IMP PMID:20457806
- RIM8: acts upstream of or within, IMP PMID:10601209
- RNR1 (ribonucleotide-diphosphate reductase subunit): acts upstream of or within, IMP PMID:12773383
- ROB1: acts upstream of or within, IMP PMID:22073120
- RPL16A: acts upstream of or within, IMP PMID:12773383
- RPL6: acts upstream of or within, IMP PMID:12773383
- RPO21: acts upstream of or within, IMP PMID:12773383
- RSR1: acts upstream of or within, IMP PMID:12773383
- RTA4: acts upstream of or within, IMP PMID:12773383
- RVS161: acts upstream of or within, IMP PMID:19596778
- RVS167: acts upstream of or within, IMP PMID:19596778
- SEC3 (GTP-Rho binding exocyst subunit): acts upstream of or within, IMP PMID:17504812
- SET3: acts upstream of or within, IMP PMID:12773383
- SFL2: acts upstream of or within, IMP PMID:20023067
- SHA3: acts upstream of or within, IMP PMID:12773383
- SHE3: acts upstream of or within, IMP PMID:19779551
- SIN3: acts upstream of or within, IMP PMID:12773383
- SIT4: acts upstream of or within, IMP PMID:14731272
- SKN7: acts upstream of or within, IMP PMID:15039366
- SMC5 (DNA repair ATPase): acts upstream of or within, IMP PMID:12773383
- SNF2: acts upstream of or within, IMP PMID:16647065
- SNF4: acts upstream of or within, IMP PMID:12773383
- SNQ2: acts upstream of or within, IMP PMID:12773383
- SNT1: acts upstream of or within, IMP PMID:12773383
- SOG2: acts upstream of or within, IMP PMID:18843050
- SPT5: acts upstream of or within, IMP PMID:12773383
- SPT6: acts upstream of or within, IMP PMID:20060921; IMP PMID:12773383
- SRG1: acts upstream of or within, IMP PMID:12773383
- SRV2: acts upstream of or within, IMP PMID:11325951
- SSK1: acts upstream of or within, IMP PMID:10639412
- SSU1: acts upstream of or within, IMP PMID:12773383
- SSU81: acts upstream of or within, IMP PMID:16287872
- SSY1: acts upstream of or within, IMP PMID:14871944
- STE13: acts upstream of or within, IMP PMID:12773383
- STE23: acts upstream of or within, IMP PMID:12773383
- SUN41: acts upstream of or within, IMP PMID:17905924
- SUR7 (Sur7p): acts upstream of or within, IMP PMID:20433738
- SUV3: acts upstream of or within, IMP PMID:20223293
- SWI1: acts upstream of or within, IMP PMID:16647065
- TAC1: acts upstream of or within, IMP PMID:22073120
- TEA1: acts upstream of or within, IMP PMID:22073120
- TEC1: acts upstream of or within, IMP PMID:11069668
- TFG1: acts upstream of or within, IMP PMID:12773383
- TPI1: acts upstream of or within, IMP PMID:12773383
- TPK2: acts upstream of or within, IMP PMID:11886556; IMP PMID:10652099; IMP PMID:12553943
- TPS1: acts upstream of or within, IMP PMID:9683476
- TSC11: acts upstream of or within, IMP PMID:12773383
- TUP1: acts upstream of or within, IMP PMID:12773383
- UBR1: acts upstream of or within, IMP PMID:12773383
- UME6: acts upstream of or within, IMP PMID:18216277
- VAC7: acts upstream of or within, IMP PMID:19040629
- VAC8: acts upstream of or within, IMP PMID:19040629
- VID27: acts upstream of or within, IMP PMID:12773383
- VMA7: acts upstream of or within, IMP PMID:15870472
- VPS11: acts upstream of or within, IMP PMID:16215175
- VPS16 (tethering complex subunit): acts upstream of or within, IMP PMID:19040629
- VPS21: acts upstream of or within, IMP PMID:19364843
- VPS34 (phosphatidylinositol 3-kinase): acts upstream of or within, IMP PMID:11065354; IMP PMID:15632428
- VPS41: acts upstream of or within, IMP PMID:12773383
- VPS52: acts upstream of or within, IMP PMID:20141603
- WAL1: acts upstream of or within, IMP PMID:15075276
- YAK1: acts upstream of or within, IMP PMID:18321992
- YKT6: acts upstream of or within, IMP PMID:19040629
- YPT72: acts upstream of or within, IMP PMID:19364843
- YTM1: acts upstream of or within, IMP PMID:12773383
- YVH1: acts upstream of or within, IMP PMID:16000712
- ZCF11: acts upstream of or within, IMP PMID:12773383
- ZCF29: acts upstream of or within, IMP PMID:22073120
- ZCF7: acts upstream of or within, IMP PMID:22073120

Further genes annotated to more specific terms (5):
CDC14 CDC28 CLB2 DNA2 IPL1

Identifier: GO:0071216
Parent terms: is a response to biotic stimulus; is a cellular response to stimulus
Child terms with annotated genes: response to cell cycle checkpoint signaling (6)
